Organism: Danio rerio
Source: FishEnrichr library GO Biological Process GeneRIF
Set type: genes linked to the term through PubMed papers that mention both

Genes (13):
chd5, dnaaf11, nucleolin, sgca, stat3, rac3b, actl6a, mkks, smarcc1a, efemp2a, rfng, ssrp1a, ruvbl2

Gene set: chromatin assembly (GO:0031497)
